Organism: Danio rerio
Source: Gene Ontology annotations
Aspect: biological process
Evidence codes: ISS sequence or structural similarity

Genes annotated directly (2):
- larp7 (La ribonucleoprotein 7, transcriptional regulator): involved in, ISS
- mepcea (methylphosphate capping enzyme a): involved in, ISS

GO term: positive regulation of protein localization to Cajal body
Any process that activates or increases the frequency, rate or extent of protein localization to Cajal body.
Identifier: GO:1904871
Synonyms: positive regulation of protein localisation in Cajal body; positive regulation of protein localisation to Cajal body; positive regulation of protein localization in Cajal body; up regulation of protein localisation in Cajal body; up regulation of protein localisation to Cajal body; up regulation of protein localization in Cajal body
Parent terms: is a positive regulation of protein localization to nucleus; is a regulation of protein localization to Cajal body
Regulates: positively regulates protein localization to Cajal body
